# PRAMEF17

Organism: Homo sapiens
Source: miEAA, miRTarBase mature

microRNAs (1):
- hsa-miR-335-5p
